# CP-690550 (Tasocitinib)

Organism: Homo sapiens
Source: DSigDB
Evidence: kinase inhibitor profiling, MRC panel

Targets (1):
- JAK2 (Janus kinase 2): 4.0% of control activity at 0.10uM; 3.0% of control activity at 1.00uM
